Organism: Mus musculus
Source: miEAA, miRTarBase mature

microRNAs (12):
mmu-miR-10a-5p mmu-miR-10b-5p mmu-miR-1195 mmu-miR-1199-5p mmu-miR-181a-5p mmu-miR-298-5p mmu-miR-3089-5p mmu-miR-339-5p mmu-miR-5135 mmu-miR-706 mmu-miR-709 mmu-miR-876-5p

microRNA set: Gls
